# leukocyte tethering or rolling

Organism: Homo sapiens
Source: Harmonizome dataset GO Biological Process Annotations 2015
Set type: biological process

Transient adhesive interactions between leukocytes and endothelial cells lining blood vessels. Carbohydrates on circulating leukocytes bind selectins on the vessel wall causing the leukocytes to slow down and roll along the inner surface of the vessel wall. During this rolling motion, transitory bonds are formed and broken between selectins and their ligands. Typically the first step in cellular extravasation (the movement of leukocytes out of the circulatory system, towards the site of tissue damage or infection). (Gene Ontology, GO_0050901)

Genes (15):
SELE MADCAM1 GOLPH3 ITGB1 CHST4 SELP TNF VCAM1 LEP ROCK1 PODXL2 SELPLG GCNT1 ITGA4 ITGB7

Link: http://amigo.geneontology.org/amigo/term/GO:0050901
